Organism: Homo sapiens
Source: Harmonizome dataset GO Biological Process Annotations 2025
Set type: biological process
Association: gene-biological process associations from curated gene annotations
Measurement: association by literature curation

Genes (77):
- FUT2 (fucosyltransferase 2 (H blood group))
- GMPPB (GDP-mannose pyrophosphorylase B)
- LARGE1 (LARGE xylosyl- and glucuronyltransferase 1)
- ST8SIA1 (ST8 alpha-N-acetyl-neuraminide alpha-2,8-sialyltransferase 1)
- BMPR1B (bone morphogenetic protein receptor type 1B)
- CHST12 (carbohydrate sulfotransferase 12)
- FUT1 (fucosyltransferase 1 (H blood group))
- FAM20B (FAM20B glycosaminoglycan xylosylkinase)
- CHST8 (carbohydrate sulfotransferase 8)
- CHST13 (carbohydrate sulfotransferase 13)
- ST3GAL4 (ST3 beta-galactoside alpha-2,3-sialyltransferase 4)
- FUT4 (fucosyltransferase 4)
- FOXL1 (forkhead box L1)
- MGAT4B (alpha-1,3-mannosyl-glycoprotein 4-beta-N-acetylglucosaminyltransferase B)
- B3GALNT2 (beta-1,3-N-acetylgalactosaminyltransferase 2)
- POFUT3 (protein O-fucosyltransferase 3)
- ST8SIA6 (ST8 alpha-N-acetyl-neuraminide alpha-2,8-sialyltransferase 6)
- DAD1 (defender against cell death 1)
- ALG1L2 (ALG1 chitobiosyldiphosphodolichol beta-mannosyltransferase like 2)
- TMEM59 (transmembrane protein 59)
- GAL3ST4 (galactose-3-O-sulfotransferase 4)
- GAL3ST3 (galactose-3-O-sulfotransferase 3)
- ALG1 (ALG1 chitobiosyldiphosphodolichol beta-mannosyltransferase)
- ST8SIA5 (ST8 alpha-N-acetyl-neuraminide alpha-2,8-sialyltransferase 5)
- FUT9 (fucosyltransferase 9)
- COG3 (component of oligomeric golgi complex 3)
- CHST10 (carbohydrate sulfotransferase 10)
- MGAT4A (alpha-1,3-mannosyl-glycoprotein 4-beta-N-acetylglucosaminyltransferase A)
- GCNT2 (glucosaminyl (N-acetyl) transferase 2 (I blood group))
- CHST11 (carbohydrate sulfotransferase 11)
- FUT6 (fucosyltransferase 6)
- CSGALNACT2 (chondroitin sulfate N-acetylgalactosaminyltransferase 2)
- GCNT1 (glucosaminyl (N-acetyl) transferase 1)
- ST8SIA4 (ST8 alpha-N-acetyl-neuraminide alpha-2,8-sialyltransferase 4)
- ST3GAL6 (ST3 beta-galactoside alpha-2,3-sialyltransferase 6)
- DDOST (dolichyl-diphosphooligosaccharide--protein glycosyltransferase non-catalytic subunit)
- FUT5 (fucosyltransferase 5)
- XYLT1 (xylosyltransferase 1)
- B4GALT7 (beta-1,4-galactosyltransferase 7)
- ST3GAL2 (ST3 beta-galactoside alpha-2,3-sialyltransferase 2)
- SERP1 (stress associated endoplasmic reticulum protein 1)
- ST3GAL3 (ST3 beta-galactoside alpha-2,3-sialyltransferase 3)
- BMPR2 (bone morphogenetic protein receptor type 2)
- GALNTL5 (polypeptide N-acetylgalactosaminyltransferase like 5)
- ATP7A (ATPase copper transporting alpha)
- C20orf173 (chromosome 20 open reading frame 173)
- ST3GAL5 (ST3 beta-galactoside alpha-2,3-sialyltransferase 5)
- NUS1 (NUS1 dehydrodolichyl diphosphate synthase subunit)
- FKTN (fukutin)
- ST6GALNAC2 (ST6 N-acetylgalactosaminide alpha-2,6-sialyltransferase 2)
- PMM2 (phosphomannomutase 2)
- ST6GALNAC1 (ST6 N-acetylgalactosaminide alpha-2,6-sialyltransferase 1)
- ST3GAL1 (ST3 beta-galactoside alpha-2,3-sialyltransferase 1)
- IGF1 (insulin like growth factor 1)
- B3GNT6 (UDP-GlcNAc:betaGal beta-1,3-N-acetylglucosaminyltransferase 6)
- COG7 (component of oligomeric golgi complex 7)
- ST8SIA3 (ST8 alpha-N-acetyl-neuraminide alpha-2,8-sialyltransferase 3)
- ALG3 (ALG3 alpha-1,3- mannosyltransferase)
- TMEM106A (transmembrane protein 106A)
- A4GNT (alpha-1,4-N-acetylglucosaminyltransferase)
- B3GALT2 (beta-1,3-galactosyltransferase 2)
- B3GALT6 (beta-1,3-galactosyltransferase 6)
- CANT1 (calcium activated nucleotidase 1)
- NPC1 (NPC intracellular cholesterol transporter 1)
- B3GNT5 (UDP-GlcNAc:betaGal beta-1,3-N-acetylglucosaminyltransferase 5)
- B3GALT5 (beta-1,3-galactosyltransferase 5)
- GOLPH3 (golgi phosphoprotein 3)
- TNIP1 (TNFAIP3 interacting protein 1)
- GOLGA2 (golgin A2)
- AQP11 (aquaporin 11)
- B4GALT5 (beta-1,4-galactosyltransferase 5)
- ST8SIA2 (ST8 alpha-N-acetyl-neuraminide alpha-2,8-sialyltransferase 2)
- FUT7 (fucosyltransferase 7)
- ALG2 (ALG2 alpha-1,3/1,6-mannosyltransferase)
- CHST9 (carbohydrate sulfotransferase 9)
- ARFGEF1 (ARF guanine nucleotide exchange factor 1)
- CSGALNACT1 (chondroitin sulfate N-acetylgalactosaminyltransferase 1)

Set: glycoprotein biosynthetic process
The chemical reactions and pathways resulting in the formation of glycoproteins, any protein that contains covalently bound glycose (i.e. monosaccharide) residues; the glycose occurs most commonly as oligosaccharide or fairly small polysaccharide but occasionally as monosaccharide. (Gene Ontology, GO_0009101)
Link: http://amigo.geneontology.org/amigo/term/GO:0009101
